microRNA set: positive regulation of mitotic spindle elongation (GO:1902846)
Species: Homo sapiens
Database: miEAA, GO Annotations indirect mature

microRNAs (16):
- hsa-miR-1208
- hsa-miR-1252-5p
- hsa-miR-1911-3p
- hsa-miR-1972
- hsa-miR-211-3p
- hsa-miR-335-5p
- hsa-miR-4466
- hsa-miR-4767
- hsa-miR-6721-5p
- hsa-miR-675-5p
- hsa-miR-6753-5p
- hsa-miR-6760-3p
- hsa-miR-6816-3p
- hsa-miR-7112-3p
- hsa-miR-7112-5p
- hsa-miR-7113-5p
